aldehyde dehydrogenase [NAD(P)+] activity
Saccharomyces cerevisiae S288C, Gene Ontology annotations

Catalysis of the reaction: an aldehyde + NAD(P)+ + H2O = an acid + NAD(P)H + H+.

Identifier: GO:0004030
Parent terms: is a oxidoreductase activity, acting on the aldehyde or oxo group of donors, NAD or NADP as acceptor
Child terms with annotated genes: aldehyde dehydrogenase (NAD+) activity (14); L-aminoadipate-semialdehyde dehydrogenase [NAD(P)+] activity (1); aldehyde dehydrogenase (NADP+) activity (5)
Aspect: molecular function
Evidence codes: IDA direct assay; IEA electronic annotation; IMP mutant phenotype; RCA reviewed computational analysis

Genes annotated directly (5):
- ALD5 (aldehyde dehydrogenase (NAD(P)(+)) ALD5): enables, IDA PMID:9473035; RCA (part of bifid shunt; occurs in cytosol; has input NAD(P)(+); has input acetaldehyde; has input water); RCA (part of bifid shunt; occurs in cytosol; has input water; has input aldehyde; has input NAD(1-))
- ALD4 (aldehyde dehydrogenase (NADP(+)) ALD4): enables, IDA PMID:9473035; IEA; RCA (part of bifid shunt; occurs in cytosol; has input NAD(P)(+); has input acetaldehyde; has input water); RCA (part of bifid shunt; occurs in cytosol; has input water; has input aldehyde; has input NAD(1-))
- ALD6 (aldehyde dehydrogenase (NADP(+)) ALD6): enables, IMP PMID:9392076; IDA PMID:9473035; IEA
- ALD3 (aldehyde dehydrogenase (NAD(+)) ALD3): enables, IEA
- ALD2 (aldehyde dehydrogenase (NAD(+)) ALD2): enables, IEA; RCA (part of bifid shunt; occurs in cytosol; has input water; has input aldehyde; has input NAD(1-))

Further genes annotated to more specific terms (11):
HFD1 LYS2 MSC7 OSI1 PUT2 UGA2 YDR541C YGL039W YKL107W YLL056C YNL134C
